Organism: Mus musculus
Source: MSigDB 2026.2.Mm, Mammalian Phenotype Ontology

Members (6):
Gt(ROSA)26Sor Notch1 Rttn Shh Stil T

Gene list: MP_NOTOCHORD_DEGENERATION
retrogressive pathologic change of the axial fibrocellular cord in embryos around which develops the vertebral primordia (prior to normal differentiation of this tissue into the vertebral column tissues)
Exact source: MP:0004712
